microRNA set: megakaryocyte differentiation (GO:0030219)
Species: Rattus norvegicus
Database: miEAA, GO Annotations indirect mature

microRNAs (4):
- rno-miR-34a-5p
- rno-miR-7a-5p
- rno-miR-7b
- rno-miR-93-5p
